# primary miRNA processing

Organism: Dictyostelium discoideum
Source: Gene Ontology annotations
Aspect: biological process
Evidence codes: IBA biological aspect of ancestor; IMP mutant phenotype

A process involved in the conversion of a primary microRNA transcript into a pre-microRNA molecule.

Genes annotated directly (2):
- DDB_G0269426 (hypothetical protein): involved in, IMP PMID:27272207; IBA
- drnB (dicer-like protein): involved in, IMP PMID:27272207; IBA

Genes annotated directly: involved in, IBA (4):
drnA-1, drnA-2, DDB_G0267794, DDB_G0277375

Identifier: GO:0031053
Synonyms: pri-miRNA processing; primary microRNA processing; primary miRNA modification
Parent terms: is a miRNA processing
